H3K9me3 Colon Smooth Muscle
Homo sapiens, Enrichr library Epigenomics Roadmap HM ChIP-seq

Set type: genes marked by a histone modification in a cell type, from ChIP-seq
Resource: http://www.roadmapepigenomics.org/

Genes (58):
PMAIP1, DLX2, SEMG2, AR, OR4C3, CMTM8, RASSF10, ARHGAP39, DIO3, KLF14, ZIC1, RIPK4, MCC, ATOH1, RAD21, GLB1L3, RSPO2, SLITRK3, SSTR1, TBX20, OTX2, OR10H4, DLX4, RIMBP2, GJA3,
OTP, PCDHA10, ASB2, KRTAP7-1, FBXO39, SNX16, DLX1, EBF2, KRTAP12-3, MIR16-2, TBX5, ZDBF2, RAX, ZMYM6, SEMG1, GPR6, ELAVL2, SIX1, ETV5, NKAPL, ALX1, KRTAP12-2, LEF1, POMC, MEOX2,
KBTBD11, DOCK2, CYYR1, MOV10L1, NKX6-1, LIN28A, PAX1, OR10H3
